ABarpap
Caenorhabditis elegans, Alliance of Genome Resources curated wild-type expression

embryonic cell

Identifier: WBbt:0006389
Parent terms: is a embryonic cell

Genes expressed here (3):
- ceh-37 (Homeobox domain-containing protein;Homeobox protein ceh-37): (Nematoda Life Stage, in situ reporter) PMID:26024448
- egl-18 (Putative transcription factor egl-18): (Nematoda Life Stage, in situ reporter) PMID:11532911
- elt-6 (Transcription factor elt-6): (Nematoda Life Stage, in situ reporter) PMID:11532911
